Organism: Drosophila melanogaster
Source: FlyEnrichr library GO Cellular Component 2018
Set type: genes annotated to a Gene Ontology cellular component

Genes (16):
- CG3198 (uncharacterized protein)
- CG7564 (uncharacterized protein)
- Prp39 (pre-mRNA processing factor 39)
- Prp40 (pre-mRNA processing factor 40)
- Rox8 (Rox8)
- sm (smooth)
- SmB (Small ribonucleoprotein particle protein SmB)
- SmD1 (Small ribonucleoprotein particle protein SmD1)
- SmD2 (Small ribonucleoprotein particle protein SmD2)
- SmD3 (Small ribonucleoprotein particle protein SmD3)
- SmE (Small ribonucleoprotein particle protein SmE)
- SmF (Small ribonucleoprotein particle protein SmF)
- snf (sans fille)
- snRNP-U1-70K (small ribonucleoprotein particle U1 subunit 70K)
- snRNP-U1-C (small ribonucleoprotein particle U1 subunit C)
- SNRPG (Small nuclear ribonucleoprotein G)

Gene set: U1 snRNP (GO:0005685)
